positive regulation of gene expression
Dictyostelium discoideum, Gene Ontology annotations

Any process that increases the frequency, rate or extent of gene expression. Gene expression is the process in which a gene's coding sequence is converted into a mature gene product (protein or RNA).

Identifier: GO:0010628
Parent terms: is a regulation of gene expression; is a positive regulation of macromolecule biosynthetic process
Regulates: positively regulates gene expression
Child terms with annotated genes: negative regulation of heterochromatin formation (2); positive regulation of RNA splicing (1); positive regulation of translation (6); negative regulation of post-transcriptional gene silencing (1); negative regulation of gene silencing by regulatory ncRNA (2); positive regulation of gene expression, epigenetic (5); negative regulation of mRNA catabolic process (4)
Aspect: biological process
Evidence codes: HDA high-throughput direct assay; HMP high-throughput mutant phenotype; IBA biological aspect of ancestor; IDA direct assay; IEA electronic annotation; IEP expression pattern; IGI genetic interaction; IMP mutant phenotype

Genes annotated directly (59):
- acaA (adenylate cyclase): acts upstream of or within, IMP (has input pdsA) PMID:23473502
- adprt1A (NAD+ ADP-ribosyltransferase): acts upstream of or within, IMP (has input UniProtKB:P13773; has input acaA; has input regA; has input pdsA) PMID:30866055
- bzpF (hypothetical protein): acts upstream of or within, IMP (has input cotE; has input ecmB; has input sigD) PMID:21810415
- carB (G-protein-coupled receptor): acts upstream of or within, IEP (has input ecmB) PMID:8436297
- carD (G-protein-coupled receptor): acts upstream of or within, IMP (has input ecmA; has input ecmB) PMID:7958880
- cdk8 (CDK family protein kinase): involved in, IMP (has input DDB_G0290659) PMID:21255384
- cpnC (copine C): acts upstream of or within, IMP (has input regA; has input sibA) PMID:38378453
- cpnD (copine D): acts upstream of or within, IMP (has input sibA) PMID:41993478
- ctxA (actin binding protein): involved in, IMP (has input UniProtKB:P13773; has input acaA) PMID:22114350; IEA
- ctxB (cortexillin II): involved in, IMP (has input UniProtKB:P13773; has input acaA; has input rasG; has input rasC) PMID:22114350; IEA
- cudA (hypothetical protein): acts upstream of or within, IMP (has input expl7) PMID:19757394; IMP (has input aslA-1; has input 7E; has input expl7) PMID:27125566
- DDB_G0267942 (GRAM domain-containing protein): acts upstream of or within, IMP (has input UniProtKB:P13773) PMID:31319820
- DDB_G0268168 (hypothetical protein): involved in, IDA (has input pspA) PMID:24669662
- DDB_G0269670 (hypothetical protein): acts upstream of or within, IMP (has input UniProtKB:P13773) PMID:31319820
- DDB_G0278895 (hypothetical protein): acts upstream of or within, IMP (has input cinB; has input abcG10; has input DDB_G0269630) PMID:20457612
- DDB_G0280921 (Phox domain-containing protein): acts upstream of or within, IMP (has input UniProtKB:P13773) PMID:31319820
- DDB_G0281781 (hypothetical protein): acts upstream of or within, IMP (has input UniProtKB:P13773) PMID:31319820
- DDB_G0281803 (SAP DNA-binding domain-containing protein): acts upstream of or within, IMP (has input ampA) PMID:23616924
- DDB_G0281991 (hypothetical protein): acts upstream of or within, IMP (has input pdsA) PMID:26036668
- DDB_G0282861 (hypothetical protein): acts upstream of or within, IMP (has input acaA; has input cadA) PMID:39753197
- DDB_G0284253 (hypothetical protein): acts upstream of or within, IMP (has input acaA; has input UniProtKB:P13773; has input csaA; has input gbfA; has input cotA) PMID:29877566
- DDB_G0285927 (aminoadipate-semialdehyde dehydrogenase-phosphopantetheinyl transferase): acts upstream of or within, HMP (has input DDB_G0284549; has input grlB; has input grlL; has input cadA; has input grlF) PMID:41191498; HMP (has input grlA; has input colD; has input psvA; has input tpp1; has input rsmC) PMID:41191498; HMP (has input UniProtKB:Q557B8; has input cofB; has input pks28; has input UniProtKB:Q556Z8; happens during culmination involved in sorocarp development) PMID:41191498
- DDB_G0288147 (PKC domain-containing protein, PE/DAG binding): acts upstream of or within, IMP (has input I6KA) PMID:35362518 | involved in, IMP (has input adk; has input 5NT; has input pde4) PMID:26183108
- DDB_G0292036 (hypothetical protein): involved in, IDA (has input UniProtKB:P13773) PMID:23576747
- DDB_G0292188 (hypothetical protein): acts upstream of or within, IMP (has input UniProtKB:P13773) PMID:31319820
- DDB_G0293012 (CHR group protein): involved in, IMP (occurs in DDANAT:0000004) PMID:28330902
- DG1106 (Kelch repeat-containing protein): acts upstream of or within, IMP (has input UniProtKB:P13773; has input pkaC) PMID:20670432
- dimB (hypothetical protein): involved in, IMP (has input ecmB) PMID:21458438
- dnmA (DNA -methyltransferase): involved in, IMP (has input hspG1; has input hspG4; has input hspG11; has input hspG12) PMID:40611661
- dstA (signal transducer and activator of transcription family protein): acts upstream of or within, IMP (has input ecmF; has input ecmH; has input st15; has input ecmJ; has input expl3) PMID:27125566 | involved in, IDA PMID:15470642
- dstC (signal transducer and activator of transcription family protein): involved in, IMP (has input splA; part of response to sorbitol; has input splB; part of response to sorbitol; has input pyk3) PMID:24587195
- egeA (C2 domain-containing protein): acts upstream of or within, IMP (has input csaA; has input UniProtKB:P13773) PMID:12142016 | involved in, IBA
- erkB (ERK subfamily protein kinase): involved in, IMP (has input cotC; has input ecmA) PMID:8557190
- gcsA (gamma glutamylcysteine synthetase): acts upstream of or within, IMP (has input UniProtKB:P13773; has input yakA; has input acaA; has input pkaC) PMID:24373846
- gefA (Ras guanine nucleotide exchange factor): acts upstream of or within, IMP (has input pdsA) PMID:23473502
- glkA (GSK family protein kinase): involved in, HDA (has input DDB_G0276969; has input DDB_G0284547; has input DDB_G0272094; has input DDB_G0293366; has input DDB_G0282201) PMID:31581556
- gskA (GSK family protein kinase): acts upstream of or within, IMP (has input pdsA; has input acaA) PMID:20534815
- gtaG (GATA zinc finger domain-containing protein 7): acts upstream of or within, IMP (has input ecmF; has input hssA; has input acgA; has input ecmB; has input aslA-1) PMID:26962009
- hbx9 (homeodomain containing protein): acts upstream of or within, IMP (has input cadA; has input DDB_G0279865; has input acaA; has input yakA; has input UniProtKB:P13773) PMID:28027501
- hd (Huntingtin family protein): acts upstream of or within, IMP (has input acaA; has input acrA; has input pkaC; has input pkaR; has input regA) PMID:30916411
- helC (DEAD-box RNA helicase): acts upstream of or within, IMP (has input cprB; has input ecmA; has input ecmB; has input pspA) PMID:9601648
- lkb1 (CAMKL family protein kinase): involved in, IMP (has input pspA; has input cotB) PMID:22020250
- lmcB (hypothetical protein): acts upstream of or within, IMP (has input UniProtKB:P13773; has input pdsA; has input csaA) PMID:1312963
- mybC (myb transcription factor): acts upstream of or within, IMP (has input ecmF; has input cudA; has input ecmH; has input st15; has input expl3) PMID:27125566
- padA (nmrA-like family protein): acts upstream of or within, IMP (has input UniProtKB:P13773; has input acaA; has input pdsA) PMID:23773804
- phg2 (ARK family protein kinase): involved in, IMP (part of response to sorbitol; has input dstC; part of response to sorbitol; has input pyk3; part of response to sorbitol) PMID:24587195
- pkaC (PKA family protein kinase): involved in, IMP (has input UniProtKB:P02887) PMID:10772794; IMP (has input srfA) PMID:12204259; IMP (has input DDB_G0271196; has input abcG18; has input DDB_G0276063; has input DDB_G0278537) PMID:28057864; IMP (has input pdiA) PMID:7556891; 1 more
- pkaR (protein kinase A regulatory subunit): involved in, IMP (has input pspA; has input ecmA; has input ecmB) PMID:1728597; IMP (has input DDB_G0271196; has input abcG18; has input DDB_G0276063; has input DDB_G0278537) PMID:28057864; IDA (has input cotB; has input cotC; part of slug development involved in sorocarp development) PMID:7713325; IEA
- pyk3 (DPYK family protein kinase): acts upstream of or within, IGI with splB (has input dstC; part of response to sorbitol; has input ptpC; part of response to sorbitol; has input splB) PMID:25143406 | involved in, IMP (has input dstC; part of response to sorbitol; has input phg2; part of response to sorbitol; has input ptpC) PMID:24587195
- rblA (Rb-like protein): acts upstream of or within, IMP (has input btg) PMID:20300194
- sir2A (NAD(+)-dependent deacetylase, silent information regulator protein family protein): acts upstream of or within, IMP (has input csaA; part of sorocarp development; has input ecmA; part of sorocarp development; has input pspA) PMID:29872023
- sir2D (NAD(+)-dependent deacetylase, silent information regulator protein family protein): acts upstream of or within, IMP (has input atg1; has input atg8; has input atg5; has input tipD; has input atg9) PMID:27528044
- snfA (AMP-activated protein kinase alpha subunit): acts upstream of or within, IMP (has input cadA; has input pspA) PMID:28701378
- splB (protein kinase, TKL group): acts upstream of or within, IGI with pyk3 (has input dstC; part of response to sorbitol; has input pyk3; part of response to sorbitol; has input ptpC) PMID:25143406
- stlA (beta-ketoacyl synthase family protein): acts upstream of or within, IMP (has input UniProtKB:P13773; has input acaA; has input pdsA; has input regA; has input dagA) PMID:25222736; IGI with stlB (has input acaA; has input ecmA) PMID:27305283
- stlB (beta-ketoacyl synthase family protein): acts upstream of or within, IGI with stlA (has input ecmA; has input acaA) PMID:27305283
- trap1 (heat shock protein Hsp90 family protein): acts upstream of or within, IMP (has input dia1; has input DDB:DDB_G0294046; part of cellular response to starvation) PMID:15507488
- ubpA (UBP-type zinc finger-containing protein): acts upstream of or within, IMP (has input UniProtKB:P13773; has input pdsA; has input csaA; part of cellular response to cAMP) PMID:9786928
- yakA (DYRK family protein kinase): involved in, IMP (has input pkaC; has input acaA; has input UniProtKB:P13773) PMID:24373846; IMP (has input pkaC; has input acaA; has input UniProtKB:P13773) PMID:9584128

Genes annotated directly: involved in, IBA (4):
- DDB_G0269836 (hypothetical protein)
- DDB_G0272356 (hypothetical protein)
- DDB_G0274273 (hypothetical protein)
- med23 (hypothetical protein)

Further genes annotated to more specific terms (19):
- cwc2 (pre-mRNA-splicing factor cwc2)
- DDB_G0268158 (PHD zinc finger-containing protein)
- DDB_G0269718 (hypothetical protein)
- DDB_G0271754 (hypothetical protein)
- DDB_G0277065 (hypothetical protein)
- DDB_G0278945 (hypothetical protein)
- DDB_G0279487 (GCN1-like protein)
- DDB_G0281521 (AAA ATPase domain-containing protein)
- DDB_G0283719 (DUF1740 family protein)
- DDB_G0289333 (hypothetical protein)
- DDB_G0292240 (hypothetical protein)
- DDB_G0293328 (hypothetical protein)
- eriA (RNA exonuclease)
- guf1 (GTP-binding protein)
- helF (DEAD/DEAH box helicase)
- ifkA (GCN2 subfamily protein kinase)
- rpl5 (60S ribosomal protein L5)
- set1 (SET domain-containing protein)
- wdr5 (WD40 repeat-containing protein)
